Organism: Homo sapiens
Source: Enrichr library Azimuth 2023
Set type: marker genes of a cell type
Resource: https://azimuth.hubmapconsortium.org/

Genes (9):
- C1S (complement C1s)
- COL1A2 (collagen type I alpha 2 chain)
- MGP (matrix Gla protein)
- SPARC (secreted protein acidic and cysteine rich)
- MMP2 (matrix metallopeptidase 2)
- COL3A1 (collagen type III alpha 1 chain)
- IGFBP7 (insulin like growth factor binding protein 7)
- SFRP2 (secreted frizzled related protein 2)
- IGFBP6 (insulin like growth factor binding protein 6)

Set: Lung V2 (HLCA)-ann Finest level-Adventitial Fibroblasts
